GO term: negative regulation of gene expression, epigenetic
Species: Dictyostelium discoideum
Database: Gene Ontology annotations
Description: An epigenetic process that silences gene expression at specific genomic regions through chromatin remodeling either by modifying higher order chromatin fiber structure, nucleosomal histones, or the cytosine DNA methylation.
Identifier: GO:0045814
Synonyms: down regulation of gene expression, epigenetic; down-regulation of gene expression, epigenetic; downregulation of gene expression, epigenetic
Parent terms: is a negative regulation of gene expression; is a epigenetic regulation of gene expression
Child terms with annotated genes: heterochromatin formation (27)
Aspect: biological process
Evidence codes: IBA biological aspect of ancestor

Genes annotated directly (2):
- DDB_G0293294 (hypothetical protein): involved in, IBA
- DDB_G0294595 (MYND-type zinc finger-containing protein): involved in, IBA

Further genes annotated to more specific terms (27):
DDB_G0267556, H2Av1, DDB_G0284153, DDB_G0273237, DDB_G0274269, hcpC, DDB_G0283719, H2AZ, H2AX, DDB_G0275159, hcpA, hcpB, sir2D, DDB_G0285205, DDB_G0273673, isw, DDB_G0271052, dotA, sir2A, DDB_G0292960, DDB_G0274483, DDB_G0278761, H2Av2, DDB_G0268224, H2Av3,
sir2C, DDB_G0268024
